terfenadine
Homo sapiens, DSigDB

Evidence: text mining of abstracts

Genes named with it (3):
- CYGB (cytoglobin): PMID 22616812, 21241658, 23688135, 24778367, 22328583, 20847137
- CYP2C8 (cytochrome P450 family 2 subfamily C member 8): PMID 24795797, 24788058, 24335510, 23723360, 23688135, 23688135
- HLP (hyperkeratosis lenticularis perstans): PMID 24335510, 23723360, 24778367, 22328583, 19923256, 20847137
